Disease: HTLV-1-associated myelopathy/tropical spastic paraparesis
Species: Danio rerio
Database: Alliance of Genome Resources disease annotations
Description: A viral infectious disease that results in inflammation located in spinal cord, has material basis in human T-cell leukemia virus type 1 (Deltaretrovirus priTlym1), which is transmitted by sexual contact, and transmitted by breast feeding. The infection has symptom spastic weakness of both legs, has symptom muscle stiffness, has symptom sensory disturbance, and has symptom spasms.
Identifier: DOID:321
Synonyms: familial spastic paraparesis, HTLV-1-associated; HAM; HAM/TSP; HTLV-1-associated myelopathy; HTLV-1-associated myelopathy/tropical spastic paraparesis; HTLV-associated myelopathy
Parent terms: is a myelitis; is a Spastic Paraparesis; is a HTLV-I Infections
Evidence codes: IEA electronic annotation

Associated genes (26):
- c3a.1 (complement C3a, tandem duplicate 1): marker via orthology, IEA based on C3 (Hsa)
- c3a.2 (complement C3a, tandem duplicate 2): marker via orthology, IEA based on C3 (Hsa)
- c3a.3 (complement C3a, tandem duplicate 3): marker via orthology, IEA based on C3 (Hsa)
- c3a.4 (complement C3a, tandem duplicate 4): marker via orthology, IEA based on C3 (Hsa)
- c3a.6 (complement C3a, tandem duplicate 6): marker via orthology, IEA based on C3 (Hsa)
- c3b.1 (complement C3b, tandem duplicate 1): marker via orthology, IEA based on C3 (Hsa)
- c3b.2 (complement C3b, tandem duplicate 2): marker via orthology, IEA based on C3 (Hsa)
- cd28 (CD28 molecule): marker via orthology, IEA based on CTLA4 (Hsa)
- cxcl8a (C-X-C motif chemokine ligand 8a): marker via orthology, IEA based on CXCL8 (Hsa)
- cxcl8b.1 (C-X-C motif chemokine ligand 8b, tandem duplicate 1): marker via orthology, IEA based on CXCL8 (Hsa)
- cxcl8b.3 (C-X-C motif chemokine ligand 8b, tandem duplicate 3): marker via orthology, IEA based on CXCL8 (Hsa)
- foxp3a (forkhead box P3a): marker via orthology, IEA based on FOXP3 (Hsa)
- foxp3b (forkhead box P3b): marker via orthology, IEA based on FOXP3 (Hsa)
- hnrnpa1a (heterogeneous nuclear ribonucleoprotein A1a): implicated via orthology, IEA based on HNRNPA1 (Hsa)
- hnrnpa1b (heterogeneous nuclear ribonucleoprotein A1b): implicated via orthology, IEA based on HNRNPA1 (Hsa)
- il21 (interleukin 21): marker via orthology, IEA based on IL21 (Hsa)
- mhc2d8.45b1 (major histocompatibility complex class II d8.45b1): implicated via orthology, IEA based on HLA-DQB1 (Hsa)
- mhc2dab (major histocompatibility complex class II DAB gene): implicated via orthology, IEA based on HLA-DQB1 (Hsa)
- mhc2dbb (major histocompatibility complex class II DBB gene): implicated via orthology, IEA based on HLA-DQB1 (Hsa)
- mhc2dcb (major histocompatibility complex class II DCB gene): implicated via orthology, IEA based on HLA-DQB1 (Hsa)
- mhc2dgb (major histocompatibility complex class II DGB gene): implicated via orthology, IEA based on HLA-DQB1 (Hsa)
- mmp2 (matrix metallopeptidase 2): marker via orthology, IEA based on MMP2 (Hsa)
- nfkb1 (nuclear factor of kappa light polypeptide gene enhancer in B-cells 1): implicated via orthology, IEA based on NFKB1 (Hsa)
- tnfrsf18 (tumor necrosis factor receptor superfamily, member 18): marker via orthology, IEA based on TNFRSF18 (Hsa)
- zeb1a (zinc finger E-box binding homeobox 1a): implicated via orthology, IEA based on Zeb1 (Mmu)
- zeb1b (zinc finger E-box binding homeobox 1b): implicated via orthology, IEA based on Zeb1 (Mmu)
